Transcription factor: Trim28 (tripartite motif-containing 28)
Organism: Mus musculus
Source: TFLink, small- and large-scale evidence (part 3 of 3)

Targets, continued:
Pxylp1, Pycard, Pycr2, Pycr3, Pygl, Pygo1, Pygo2, Pym1, Pyurf, Qdpr, Qki, Qng1, Qrich1, Qrsl1, Qser1, Qsox1, Qtman, Qtrt1, Qtrt2, R3hcc1, R3hcc1l, R3hdm1, R3hdm2, Rab10, Rab11a,
Rab11fip1, Rab11fip2, Rab11fip4, Rab12, Rab14, Rab15, Rab17, Rab18, Rab1a, Rab1b, Rab21, Rab22a, Rab23, Rab24, Rab26, Rab27a, Rab29, Rab2a, Rab2b, Rab30, Rab32, Rab33b, Rab34, Rab35, Rab36,
Rab3c, Rab3d, Rab3gap2, Rab3il1, Rab3ip, Rab42, Rab43, Rab4a, Rab4b, Rab5a, Rab5b, Rab5c, Rab5if, Rab6a, Rab7, Rab8a, Rab9, Rabep1, Rabep2, Rabepk, Rabgap1, Rabgap1l, Rabgef1, Rabggta, Rabggtb,
Rabif, Rabl2, Rabl6, Rac1, Rac3, Racgap1, Rack1, Rad1, Rad17, Rad18, Rad21, Rad23a, Rad23b, Rad50, Rad51ap1, Rad51c, Rad51d, Rad52, Rad54b, Rad54l, Rad54l2, Rad9a, Rad9b, Radil, Rae1,
Raet1e, Raf1, Rai1, Rai14, Rala, Ralgapa1, Ralgapa2, Ralgapb, Ralgds, Ralgps2, Raly, Ramac, Ramacl, Ramp2, Ranbp1, Ranbp17, Ranbp2, Ranbp3, Ranbp3l, Ranbp6, Ranbp9, Rangrf, Rap1gap, Rap1gap2, Rap1gds1,
Rap2a, Rap2c, Rapgef1, Rapgef2, Rapgef3, Rapgef6, Rapgefl1, Raph1, Rapsn, Rara, Rarb, Rarg, Rars1, Rars2, Rasa1, Rasa2, Rasa3, Rasa4, Rasal1, Rasal2, Rasal3, Rasd1, Rasef, Rasgef1a, Rasgrp1,
Rasgrp2, Rasl10a, Rasl11a, Rasl12, Rasl2-9, Rassf1, Rassf2, Rassf3, Rassf5, Rassf6, Rassf7, Rassf8, Rb1, Rb1cc1, Rbak, Rbbp4, Rbbp5, Rbbp6, Rbbp7, Rbbp9, Rbck1, Rbfa, Rbfox2, Rbis, Rbl1,
Rbl2, Rbm11, Rbm12, Rbm12b1, Rbm12b2, Rbm14, Rbm15, Rbm15b, Rbm17, Rbm19, Rbm22, Rbm24, Rbm25, Rbm26, Rbm27, Rbm33, Rbm34, Rbm38, Rbm39, Rbm41, Rbm45, Rbm47, Rbm48, Rbm4b, Rbm5,
Rbm6, Rbm7, Rbm8a, Rbms1, Rbms2, Rbms3, Rbmxl1, Rbmxl2, Rbmyf6, Rbpj, Rbpjl, Rbpms, Rbpms2, Rbsn, Rbx1, Rc3h1, Rc3h2, Rcan1, Rcan3, Rcbtb1, Rcbtb2, Rcc1, Rcc1l, Rcc2, Rccd1,
Rchy1, Rcl1, Rcn1, Rcn2, Rcor1, Rcor2, Rcor3, Rdh10, Rdh13, Rdh14, Rdh5, Rdm1, Rdx, Rec8, Recql, Recql4, Recql5, Reep3, Reep4, Rela, Relb, Relch, Rell1, Rell2, Reln,
Reps1, Reps2, Rer1, Rere, Rerg, Resf1, Rest, Retreg1, Retreg2, Retreg3, Retsat, Rev1, Rev3l, Rex1bd, Rexo1, Rexo2, Rexo4, Rexo5, Rfc1, Rfc3, Rfc4, Rfc5, Rfesd, Rfk, Rflnb,
Rfng, Rft1, Rftn1, Rfx1, Rfx2, Rfx3, Rfx5, Rfx7, Rfx8, Rfxank, Rfxap, Rgcc, Rgl1, Rgl2, Rgma, Rgp1, Rgs10, Rgs12, Rgs14, Rgs16, Rgs17, Rgs19, Rgs20, Rgs22, Rgs3,
Rgs6, Rgs7, Rgs7bp, Rgs8, Rgs9, Rgs9bp, Rhbdd1, Rhbdd3, Rhbdf2, Rhbdl2, Rhbdl3, Rheb, Rhebl1, Rhno1, Rhoa, Rhobtb1, Rhobtb2, Rhobtb3, Rhoc, Rhod, Rhog, Rhoh, Rhoq, Rhot1, Rhot2,
Rhou, Rhox4a, Rhox4c, Rhox4d, Rhox4e, Rhox4f, Rhox4g, Rhpn2, Ric1, Ric3, Ric8a, Ric8b, Rictor, Rida, Rif1, Rigi, Rilpl1, Rimbp2, Rimkla, Rimklb, Rims1, Rims3, Rin1, Rin3, Rint1,
Riok2, Riok3, Riox2, Ripk1, Ripk2, Ripk4, Ripor1, Ripor2, Ripply2, Rit1, Rita1, Rlf, Rmc1, Rmdn1, Rmdn2, Rmdn3, Rmi1, Rmnd1, Rmnd5a, Rmnd5b, Rmp64, Rnase4, Rnaseh1, Rnaseh2a, Rnaseh2b,
Rnaseh2c, Rnasek, Rnasel, Rnd2, Rnd3, Rnf10, Rnf103, Rnf11, Rnf111, Rnf113a1, Rnf113a2, Rnf114, Rnf115, Rnf121, Rnf123, Rnf126, Rnf128, Rnf13, Rnf130, Rnf135, Rnf138, Rnf139, Rnf14, Rnf141, Rnf144b,
Rnf145, Rnf146, Rnf149, Rnf157, Rnf166, Rnf167, Rnf168, Rnf169, Rnf17, Rnf170, Rnf181, Rnf182, Rnf185, Rnf186, Rnf187, Rnf19a, Rnf19b, Rnf2, Rnf20, Rnf207, Rnf212, Rnf214, Rnf215, Rnf216, Rnf220,
Rnf227, Rnf24, Rnf26rt, Rnf31, Rnf32, Rnf38, Rnf39, Rnf4, Rnf41, Rnf43, Rnf44, Rnf6, Rnf7, Rnf7l, Rnf8, Rnft1, Rnft2, Rnh1, Rnmt, Rnpc3, Rnpep, Rnpepl1, Rnps1, Ro60, Robo4,
Rock1, Rock2, Rom1, Romo1, Ropn1l, Ror1, Ror2, Rora, Rp2, RP23-233O1.1, Rp9, Rpa1, Rpa3, Rpap1, Rpap2, Rpe, Rpf1, Rpf2, Rpgr, Rpgrip1, Rpgrip1l, Rph3a, Rpia, Rpl10a, Rpl10l,
Rpl11, Rpl12, Rpl13, Rpl13a, Rpl15, Rpl17, Rpl18, Rpl18a, Rpl21, Rpl22, Rpl22l1, Rpl23, Rpl23a, Rpl24, Rpl26, Rpl27, Rpl27a, Rpl28, Rpl29, Rpl3, Rpl30, Rpl31, Rpl32, Rpl34, Rpl35,
Rpl35a, Rpl36, Rpl36a, Rpl37, Rpl37a, Rpl38, Rpl39l, Rpl41, Rpl5, Rpl6, Rpl7, Rpl7a, Rpl7l1, Rpl9, Rpl9-ps1, Rplp0, Rplp2, Rpn1, Rpn2, Rpp14, Rpp30, Rpp38, Rprd1a, Rprd1b, Rprd2,
Rprm, Rps10, Rps11, Rps12, Rps13, Rps14, Rps15, Rps15a, Rps16, Rps17, Rps18, Rps19, Rps19bp1, Rps2, Rps20, Rps21, Rps23rg1, Rps24, Rps27a, Rps27l, Rps28, Rps29, Rps3, Rps3a1, Rps5,
Rps6, Rps6ka1, Rps6kb1, Rps6kb2, Rps7, Rps8, Rps9, Rpsa, Rptor, Rpusd2, Rpusd4, Rrad, Rragb, Rragc, Rragd, Rras, Rras2, Rrbp1, Rreb1, Rrm1, Rrm2, Rrm2b, Rrn3, Rrp1, Rrp15,
Rrp1b, Rrp7a, Rrp8, Rrp9, Rsad1, Rsbn1, Rsf1, Rsl1, Rsl1d1, Rsl24d1, Rsph6a, Rspo2, Rspo4, Rsrc1, Rsrc2, Rsrp1, Rtca, Rtcb, Rtel1, Rtf2, Rtkn, Rtkn2, Rtl4, Rtn3, Rtn4,
Rtn4r, Rtn4rl1, Rtraf, Rufy2, Rufy3, Rundc3a, Runx1t1, Runx2, Runx3, Rusc1, Rusc2, Rusf1, Ruvbl2, Rwdd1, Rwdd3, Rwdd4a, Rxfp1, Rxfp2, Rxra, Rxrb, Rxylt1, Ryr2, Ryr3, S100a1, S100a10,
S100a11, S100a16, S100a4, S100a6, S100pbp, S1pr1, S1pr2, S1pr4, Saa3, Saal1, Sack1b, Sacm1l, Sacs, Sae1, Safb, Safb2, Sag, Sall2, Sall3, Sall4, Samd1, Samd10, Samd14, Samd15, Samd4,
Samd5, Samd7, Samd8, Samd9l, Samhd1, Samm50, Samsn1, Samtor, Sanbr, Sap25, Sap30, Sap30bp, Sap30l, Sar1b, Saraf, Sardh, Sarnp, Sars1, Sars2, Sart1, Sart3, Sash1, Sass6, Satb1, Satb2,
Sav1, Saxo1, Saxo6, Saysd1, Sbds, Sbf1, Sbf2, Sbk1, Sbk2, Sbno1, Sbsn, Sbspon, Scaf1, Scaf11, Scaf4, Scaf8, Scai, Scamp3, Scamp5, Scand1, Scap, Scarb1, Scarb2, Sccpdh, Scd1,
Scd2, Scfd1, Scg2, Scg3, Scg5, Scgn, Schip1, Scin, Sclt1, Scly, Scmh1, Scn2a, Scn3a, Scn3b, Scn8a, Scn9a, Scnm1, Scnn1a, Scnn1g, Sco2, Scp2, Scpep1, Scrib, Scrn2, Scrn3,
Scrt1, Scrt2, Scyl1, Scyl2, Sdc1, Sdc2, Sdc4, Sdcbp, Sdcbp2, Sdccag8, Sde2, Sdf2l1, Sdha, Sdhaf2, Sdhaf3, Sdhaf4, Sdhc, Sdhd, Sdk1, Sdr16c6, Sdr42e1, Sec11a, Sec11c, Sec13, Sec14l1,
Sec14l2, Sec16a, Sec22a, Sec22b, Sec23a, Sec23b, Sec23ip, Sec24a, Sec24b, Sec24c, Sec24d, Sec31a, Sec31b, Sec61a1, Sec61a2, Sec61b, Sec61g, Sec62, Sec63, Secisbp2, Secisbp2l, Seh1l, Sel1l3, Selenbp1, Selenof,
Selenoi, Selenok, Selenom, Selenop, Selenot, Selenov, Selp, Selplg, Sem1, Sema3c, Sema3e, Sema3f, Sema4b, Sema4d, Sema5b, Sema6a, Sema6b, Sema6c, Sema6d, Sema7a, Senp1, Senp3, Senp5, Senp6, Senp8,
Sephs1, Sepsecs, Septin1, Septin10, Septin2, Septin4, Septin7, Septin9, Serac1, Serf2, Sergef, Serhl, Serinc2, Serinc3, Serinc4, Serinc5, Serpina3i, Serpina9, Serpinb6a, Serpinb6c, Serpinb9, Serpine1, Serpinh1, Serpini1, Sertad1,
Sertad2, Sertad4, Sertm1, Sesn1, Sesn2, Set, Setbp1, Setd1a, Setd1b, Setd2, Setd3, Setd5, Setd6, Setd7, Setdb2, Setx, Sez6, Sez6l, Sez6l2, Sf1, Sf3a2, Sf3a3, Sf3b1, Sf3b3, Sf3b6,
Sfi1, Sfmbt1, Sfmbt2, Sfpq, Sfr1, Sfrp2, Sfrp4, Sfswap, Sft2d1, Sft2d2, Sfta2, Sfxn1, Sfxn2, Sfxn3, Sgce, Sgcz, Sgf29, Sgip1, Sgk1, Sgk3, Sgms1, Sgms2, Sgo1, Sgo2b, Sgpl1,
Sgsm1, Sgsm2, Sgsm3, Sgta, Sgtb, Sh2b1, Sh2b2, Sh2b3, Sh2d4b, Sh3bgrl2, Sh3bp2, Sh3bp4, Sh3bp5, Sh3d19, Sh3gl1, Sh3gl3, Sh3glb1, Sh3glb2, Sh3kbp1, Sh3pxd2a, Sh3rf1, Sh3rf2, Sh3rf3, Sh3tc1, Sh3tc2,
Shank1, Shank3, Sharpin, Shb, Shbg, Shc1, Shc2, Shc3, Shc4, Shcbp1, Shcbp1l, She, Shf, Shfl, Shisa5, Shisa6, Shisa7, Shisa9, Shisal2a, Shld1, Shld2, Shmt1, Shoc2, Shox2, Shpk,
Shprh, Shq1, Shroom1, Shroom2, Shroom3, Siah1a, Sidt1, Sidt2, Sigirr, Siglecg, Siglecl2, Sigmar1, Sik3, Sike1, Sim2, Simc1, Sin3a, Sin3b, Sinhcaf, Sipa1, Sipa1l1, Sipa1l3, Sir2l1, Siral2, Sirpa,
Sirt1, Sirt2, Sirt4, Sirt6, Sirt7, Six1, Six4, Six5, Six6, Ska1, Ska2, Ska3, Skap2, Ski, Skic2, Skic3, Skic8, Skor1, Skp1, Slain1, Slain2, Slamf1, Slbp, Slc10a7, Slc11a1,
Slc12a2, Slc12a5, Slc12a6, Slc12a8, Slc12a9, Slc13a2, Slc13a5, Slc14a1, Slc15a1, Slc15a4, Slc16a1, Slc16a10, Slc16a13, Slc16a3, Slc16a5, Slc16a6, Slc16a9, Slc17a5, Slc17a6, Slc17a9, Slc18a3, Slc18b1, Slc19a1, Slc19a2, Slc19a3,
Slc1a2, Slc1a4, Slc1a5, Slc20a1, Slc22a12, Slc22a13, Slc22a15, Slc22a17, Slc22a19, Slc22a20, Slc22a21, Slc22a23, Slc22a5, Slc23a2, Slc23a4, Slc24a1, Slc24a2, Slc24a3, Slc24a5, Slc25a1, Slc25a11, Slc25a12, Slc25a13, Slc25a14, Slc25a15,
Slc25a16, Slc25a17, Slc25a20, Slc25a22, Slc25a23, Slc25a26, Slc25a27, Slc25a28, Slc25a29, Slc25a3, Slc25a30, Slc25a32, Slc25a36, Slc25a38, Slc25a39, Slc25a4, Slc25a40, Slc25a43, Slc25a5, Slc25a51, Slc25a53, Slc26a2, Slc26a6, Slc27a2, Slc27a4,
Slc28a3, Slc29a1, Slc29a2, Slc29a3, Slc2a1, Slc2a3, Slc2a4, Slc2a7, Slc30a1, Slc30a10, Slc30a2, Slc30a3, Slc30a4, Slc30a5, Slc30a6, Slc30a7, Slc30a9, Slc31a2, Slc32a1, Slc33a1, Slc33a2, Slc35a1, Slc35a3, Slc35a5, Slc35b1,
Slc35b2, Slc35b3, Slc35b4, Slc35c1, Slc35d1, Slc35d3, Slc35e1, Slc35e2, Slc35e3, Slc35e4, Slc35f1, Slc35f2, Slc35f5, Slc35g1, Slc35g2, Slc36a1, Slc37a1, Slc37a2, Slc38a1, Slc38a10, Slc38a2, Slc38a3, Slc38a4, Slc38a6, Slc38a9,
Slc39a10, Slc39a11, Slc39a13, Slc39a14, Slc39a2, Slc39a3, Slc39a4, Slc39a6, Slc39a7, Slc3a2, Slc41a1, Slc41a2, Slc43a1, Slc43a2, Slc44a1, Slc44a2, Slc44a3, Slc45a3, Slc45a4, Slc46a1, Slc46a3, Slc47a2, Slc48a1, Slc49a3, Slc49a4,
Slc4a1ap, Slc4a2, Slc4a3, Slc4a4, Slc4a5, Slc4a7, Slc4a8, Slc50a1, Slc52a2, Slc52a3, Slc5a3, Slc5a6, Slc5a8, Slc60a2b, Slc60a2c, Slc61a1, Slc66a1, Slc66a3, Slc68a1, Slc6a15, Slc6a16, Slc6a17, Slc6a19, Slc6a21, Slc6a3,
Slc6a6, Slc6a7, Slc6a9, Slc71a2, Slc72a1, Slc75a1, Slc7a1, Slc7a14, Slc7a15, Slc7a2, Slc7a3, Slc7a6, Slc7a7, Slc7a8, Slc7a9, Slc8a2, Slc8b1, Slc9a1, Slc9a5, Slc9a7, Slc9a8, Slc9b2, Slc9d1, Slco3a1, Slco4a1,
Slco4c1, Slco5a1, Slf1, Slf2, Slirp, Slit2, Slitrk5, Slk, Slmap, Slpi, Sltm, Slu7, Slx1b, Slx4, Slx4ip, Slx9, Smad1, Smad2, Smad3, Smad4, Smad5, Smad6, Smad7, Smad9, Smagp,
Smap1, Smap2, Smarca4, Smarca5, Smarcal1, Smarcc1, Smarcc2, Smarcd1, Smarcd2, Smarcd3, Smarce1, Smc2, Smc3, Smc4, Smc5, Smc6, Smco4, Smcp, Smcr8, Smdt1, Smg1, Smg6, Smg7, Smg8, Smg9,
Smim1, Smim12, Smim13, Smim14, Smim15, Smim19, Smim20, Smim29, Smim30, Smim33, Smim45, Smim8, Smn1, Smndc1, Smo, Smoc1, Smoc2, Smox, Smpd3, Smpd4, Smpd5, Smpdl3b, Smtn, Smtnl2, Smu1,
Smurf1, Smurf2, Smyd2, Smyd3, Smyd4, Snai1, Snai2, Snap23, Snap29, Snap47, Snap91, Snapc1, Snapc2, Snapc5, Snapin, Sncaip, Sncb, Snd1, Snf8, Snhg11, Snhg16, Snip1, Snn, Snrk, Snrnp200,
Snrnp25, Snrnp27, Snrnp35, Snrnp70, Snrpa, Snrpb, Snrpb2, Snrpc, Snrpd1, Snrpd3, Snrpe, Snrpg, Snrpn, Sntb2, Sntg1, Snu13, Snurf, Snw1, Snx1, Snx10, Snx11, Snx12, Snx13, Snx14, Snx15,
Snx17, Snx19, Snx21, Snx22, Snx24, Snx25, Snx27, Snx3, Snx30, Snx32, Snx33, Snx4, Snx5, Snx7, Snx8, Snx9, Soat1, Socs1, Socs2, Socs3, Socs4, Socs5, Socs6, Socs7, Sod2,
Sohlh2, Son, Sorbs2, Sorcs1, Sorcs2, Sord, Sorl1, Sort1, Sos1, Sos2, Sowahb, Sowahc, Sox1, Sox10, Sox11, Sox12, Sox13, Sox15, Sox17, Sox21, Sox30, Sox6, Sox8, Sox9, Sp1,
Sp3, Sp4, Sp6, Sp9, Spaca1, Spaca6, Spaca9, Spag1, Spag16, Spag5, Spag6, Spag7, Spag9, Sparc, Spart, Spast, Spata13, Spata21, Spata24, Spata25, Spata2l, Spata3, Spata31d1a, Spata31d1b, Spata31d1e,
Spata33, Spata6, Spata6l, Spata9, Spats1, Spats2l, Spc25, Spcs2, Spdl1, Spdya, Spdye4b, Spdye4c, Specc1, Spef2, Speg, Spesp1, Spg11, Spg21, Spg7, Sphk1, Sphk2, Spic, Spice1, Spin2c, Spindoc,
Spink10, Spink2, Spint1, Spint4, Spire2, Spmap2l, Spmip1, Spmip6, Spmip7, Spns2, Spo11, Spock1, Spock3, Spon1, Spon2, Spop, Spopl, Spout1, Spp1, Sppl2b, Sppl3, Spred1, Spred2, Spring1, Sprn,
Sprr1a, Sprr2b, Sprtn, Spry1, Spry2, Spry4, Spryd4, Spryd7, Spsb1, Spsb4, Spta1, Sptan1, Sptb, Sptbn1, Sptbn2, Sptbn4, Sptlc2, Spty2d1, Sqor, Sqstm1, Src, Srcap, Srcin1, Srd5a3, Srebf1,
Srebf2, Srek1ip1, Srfbp1, Srgap1, Srgap2, Srgap3, Srgn, Sri, Srl, Srms, Srp14, Srp19, Srp68, Srp9, Srpk1, Srpk2, Srpra, Srprb, Srr, Srrm1, Srrm2, Srrm3, Srrm4, Srrt, Srsf1,
Srsf10, Srsf11, Srsf2, Srsf3, Srsf4, Srsf5, Srsf6, Srsf7, Srsf9, Srxn1, Ss18, Ss18l2, Ssb, Ssbp1, Ssbp2, Ssbp4, Ssc4d, Ssh1, Ssh2, Ssmem1, Ssna1, Sspn, Sspo, Ssr1, Ssr2,
Ssrp1, Sstr4, Sstr5, Ssu2, Ssu72, Ssx2ip, St13, St18, St3gal2, St3gal4, St3gal5, St3gal6, St6gal1, St6gal2, St6galnac2, St6galnac3, St6galnac6, St7, St8sia1, St8sia3, St8sia4, St8sia5, St8sia6, Stag1, Stag3,
Stam, Stam2, Stambpl1, Stard10, Stard3nl, Stard4, Stard5, Stard6, Stard7, Stard9, Stat3, Stat5a, Stat6, Stau1, Stau2, Stc2, Steap1, Steap2, Stil, Stim1, Stim2, Stimate, Stk10, Stk11, Stk16,
Stk17b, Stk24, Stk25, Stk26, Stk32b, Stk32c, Stk33, Stk38, Stk38l, Stk4, Stk40, Stkld1, Stmn1, Stmn2, Stn1, Stom, Stoml1, Stoml2, Ston1, Ston2, Stox2, Stpg1, Stpg2, Strada, Stradb,
Strip2, Strn, Strn3, Strn4, Stub1, Stum, Stx11, Stx12, Stx16, Stx17, Stx18, Stx1a, Stx2, Stx3, Stx4a, Stx6, Stx8, Stxbp1, Stxbp2, Stxbp3, Stxbp4, Stxbp5, Stxbp5l, Stxbp6, Styk1,
Styx, Styxl1, Styxl2, Sub1, Sucla2, Suclg1, Suclg2, Suds3, Sufu, Sugct, Sugp1, Sugp2, Sulf1, Sulf2, Sult2a4, Sult5a1, Sumf1, Sumf2, Sumo1, Sumo2, Sumo3, Sun1, Sun2, Supt16, Supt3,
Supt4a, Supt5, Supt7l, Supv3l1, Surf1, Surf2, Surf4, Surf6, Susd3, Susd4, Susd6, Suv39h2, Suz12, Sv2b, Svil, Svop, Swap70, Swi5, Swsap1, Swt1, Sybu, Sycp2, Sycp2l, Syde2, Syk,
Sympk, Syn3, Syncrip, Syndig1, Syndig1l, Syne1, Syne2, Syne3, Syngr1, Syngr4, Synj1, Synj2, Synm, Synpo, Synpr, Synrg, Syp, Sypl1, Sys1, Syt1, Syt12, Syt13, Syt14, Syt2, Syt3,
Syt5, Syt6, Syt7, Syt9, Szrd1, T, Taar2, Taar6, Tab1, Tab2, Tab3, Tacc1, Tacc3, Taco1, Tada2b, Tada3, Taf1, Taf10, Taf11, Taf12, Taf13, Taf15, Taf1a, Taf1b, Taf1d,
Taf4, Taf4b, Taf5, Taf5l, Taf6l, Taf7, Taf7l, Taf8, Taf9, Tafa4, Tafa5, Tagln2, Tagln3, Tal1, Tal2, Tamalin, Tamm41, Tanc1, Tanc2, Tank, Taok1, Taok2, Tap2, Tapbp, Tapt1,
Tarbp2, Tardbp, Tars2, Tars3, Tas1r1, Tasor2, Tasp1, Tat, Tatdn2, Tatdn3, Tax1bp1, Taz, Tbata, Tbc1d1, Tbc1d10a, Tbc1d10b, Tbc1d10c, Tbc1d12, Tbc1d13, Tbc1d14, Tbc1d15, Tbc1d16, Tbc1d17, Tbc1d19, Tbc1d2,
Tbc1d20, Tbc1d22a, Tbc1d23, Tbc1d24, Tbc1d25, Tbc1d2b, Tbc1d31, Tbc1d4, Tbc1d7, Tbc1d8, Tbc1d9, Tbc1d9b, Tbcb, Tbcc, Tbccd1, Tbcd, Tbcel, Tbck, Tbk1, Tbkbp1, Tbl1x, Tbl1xr1, Tbl2, Tbl3, Tbp,
Tbpl1, Tbrg1, Tbrg4, Tbx15, Tbx18, Tbx19, Tbx20, Tbx21, Tbx3, Tc2n, Tcaf1, Tcam1, Tcea1, Tcea2, Tcea3, Tceanc, Tceanc2, Tcerg1, Tcerg1l, Tcf12, Tcf24, Tcf4, Tcf7l2, Tcfl5, Tchp,
Tcim, Tcirg1, Tcl1, Tcn2, Tcof1, Tcp11, Tcp11l1, Tcta, Tcte2, Tdg, Tdh, Tdp1, Tdp2, Tdrd1, Tdrd12, Tdrd3, Tdrd5, Tdrd7, Tdrd9, Tdrkh, Tdrp, Tead2, Tec, Tecpr1, Tecpr2,
Tecr, Tedc1, Tedc2, Teddm2, Tef, Tefm, Telo2, Tenm2, Tenm3, Tenm4, Tent2, Tent4a, Tent4b, Tent5c, Tent5d, Tepsin, Terb1, Terf1, Terf2, Terf2ip, Tert, Tesc, Tesk1, Tesk2, Tesmin,
Tet1, Tet2, Tet3, Tex10, Tex12, Tex13c2, Tex14, Tex15, Tex16, Tex19.1, Tex2, Tex22, Tex261, Tex264, Tex29, Tex30, Tex52, Tfam, Tfap4, Tfcp2, Tfcp2l1, Tfdp1, Tfdp2, Tfe3, Tfeb,
Tff2, Tfg, Tfip11, Tfpi, Tfpi2, Tfpt, Tfr2, Tfrc, Tgfa, Tgfb1, Tgfb2, Tgfbr1, Tgfbr3, Tgfbrap1, Tgif1, Tgif2, Tgm2, Tgs1, Tgtp1, Tgtp2, Thap1, Thap12, Thap2, Thap3, Thap4,
Thap7, Thbs1, Thbs3, Thbs4, Them4, Them6, Themis, Thg1l, Thoc1, Thoc6, Thoc7, Thpo, Thra, Thrap3, Thrb, Thsd4, Thsd7a, Thtpa, Thumpd1, Thumpd2, Thumpd3, Thy1, Thyn1, Tia1, Tial1,
Tifa, Tigar, Tigd2, Tigd5, Timcc, Timd4, Timeless, Timm10, Timm10b, Timm13, Timm17a, Timm21, Timm22, Timm44, Timmdc1, Timp3, Timp4, Tiparp, Tiprl, Tjap1, Tjp1, Tjp2, Tk1, Tk2, Tkt,
Tlcd1, Tle1, Tle3, Tle4, Tle5, Tle6, Tlk1, Tlk2, Tll2, Tln1, Tlnrd1, Tm2d1, Tm2d2, Tm2d3, Tm4sf5, Tm7sf2, Tm7sf3, Tm9sf1, Tm9sf2, Tm9sf3, Tma16, Tma7, Tmbim1, Tmbim4, Tmbim6,
Tmbim7, Tmc2, Tmc4, Tmc5, Tmc7, Tmcc1, Tmcc2, Tmco1, Tmco2, Tmco4, Tmco6, Tmed2, Tmed3, Tmed4, Tmed6, Tmed7, Tmed8, Tmed9, Tmeff1, Tmeff2, Tmem101, Tmem106a, Tmem106b, Tmem106c, Tmem107,
Tmem108, Tmem11, Tmem115, Tmem116, Tmem117, Tmem120a, Tmem120b, Tmem121, Tmem121b, Tmem123, Tmem126a, Tmem126b, Tmem127, Tmem129, Tmem131, Tmem131l, Tmem132a, Tmem132b, Tmem132c, Tmem135, Tmem138, Tmem143, Tmem144, Tmem147, Tmem14a,
Tmem14c, Tmem150a, Tmem154, Tmem158, Tmem160, Tmem161a, Tmem164, Tmem165, Tmem167, Tmem167b, Tmem168, Tmem169, Tmem170b, Tmem175, Tmem176a, Tmem176b, Tmem177, Tmem179, Tmem179b, Tmem18, Tmem183a, Tmem184a, Tmem184b, Tmem186, Tmem19,
Tmem191, Tmem192, Tmem196, Tmem198, Tmem200a, Tmem200c, Tmem201, Tmem203, Tmem205, Tmem208, Tmem209, Tmem214, Tmem221, Tmem222, Tmem223, Tmem229a, Tmem229b, Tmem230, Tmem231, Tmem234, Tmem237, Tmem238, Tmem242, Tmem248, Tmem253,
Tmem256, Tmem258, Tmem260, Tmem263, Tmem266, Tmem267, Tmem268, Tmem270, Tmem271rt, Tmem33, Tmem35b, Tmem37, Tmem38b, Tmem39a, Tmem39b, Tmem41a, Tmem41b, Tmem43, Tmem44, Tmem45a, Tmem47, Tmem50a, Tmem50b, Tmem51, Tmem53,
Tmem59, Tmem60, Tmem62, Tmem63a, Tmem63b, Tmem63c, Tmem64, Tmem65, Tmem67, Tmem68, Tmem69, Tmem70, Tmem80, Tmem81, Tmem82, Tmem87a, Tmem87b, Tmem89, Tmem8b, Tmem9, Tmf1, Tmppe, Tmprss12, Tmprss13, Tmsb10,
Tmtc2, Tmtc3, Tmtc4, Tmub1, Tmub2, Tmx1, Tmx3, Tmx4, Tnfaip1, Tnfaip2, Tnfaip3, Tnfaip8, Tnfrsf11a, Tnfrsf12a, Tnfrsf1a, Tnfrsf1b, Tnfrsf21, Tnfrsf22, Tnfrsf23, Tnfrsf26, Tnfrsf8, Tnfrsf9, Tnfsf13b, Tnfsf14, Tnfsf18,
Tnfsf4, Tnfsf9, Tnik, Tnip1, Tnip2, Tnk1, Tnk2, Tnks2, Tnni1, Tnni3, Tnnt1, Tnnt3, Tnpo1, Tnpo2, Tnpo3, Tnr, Tnrc18, Tnrc6c, Tns1, Tns3, Tns4, Tob1, Tob2, Toe1, Togaram1,
Togaram2, Tollip, Tom1l1, Tomm20, Tomm20l, Tomm22, Tomm34, Tomm40, Tomm5, Tomm6, Tomm7, Tomm70a, Top1, Top1mt, Top2a, Top3a, Top3b, Top6bl, Topbp1, Topors, Tor1aip1, Tor1aip2, Tor1b, Tor3a, Tox3,
Tox4, Tpbgl, Tpcn1, Tpd52, Tpd52l1, Tpd52l2, Tpgs2, Tph2, Tpi1, Tpk1, Tpm1, Tpm2, Tpm3, Tpmt, Tppp, Tppp3, Tpr, Tpra1, Tprg1l, Tprkb, Tprn, Tpsb2, Tpst1, Tpst2, Tpt1,
Tpx2, Tra2a, Tra2b, Trabd, Trabd2b, Traf1, Traf2, Traf3ip2, Traf4, Traf5, Traf6, Traf7, Traip, Traj11, Traj37, Traj7, Trak2, Tram1, Tram2, Trap1, Trappc10, Trappc13, Trappc14, Trappc2, Trappc2b,
Trappc2l, Trappc5, Trappc6a, Trappc8, Trappc9, Trav13-5, Trav9d-1, Trbv19, Trbv31, Trcg1, Trdmt1, Treml2, Trex1, Trf, Trh, Trhde, Trib1, Trib2, Trib3, Trim11, Trim12a, Trim13, Trim2, Trim23, Trim24,
Trim25, Trim26, Trim28, Trim3, Trim32, Trim34a, Trim37, Trim39, Trim41, Trim44, Trim46, Trim52, Trim56, Trim59, Trim6, Trim71, Trim8, Trim80, Trio, Triobp, Trip10, Trip12, Trip13, Trip4, Trir,
Trit1, Trmo, Trmt1, Trmt10a, Trmt10c, Trmt112, Trmt13, Trmt1l, Trmt2a, Trmt2b, Trmt44, Trmt5, Trmt6, Trmu, Trnau1ap, Trnp1, Trnt1, Troap, Trp53, Trp53bp1, Trp53bp2, Trp53i11, Trp53i13, Trp53inp1, Trp53rka,
Trp53rkb, Trp73, Trpa1, Trpc3, Trpc4ap, Trpc5, Trpc6, Trpm1, Trpm3, Trpm4, Trpm5, Trpm7, Trpm8, Trps1, Trpv2, Trrap, Trub2, Tsacc, Tsc1, Tsc2, Tsc22d1, Tsc22d2, Tsc22d4, Tsen15, Tsen34,
Tsen54, Tsfm, Tsg101, Tsga10, Tshz2, Tshz3, Tsku, Tsn, Tsnax, Tsnaxip1, Tspan13, Tspan14, Tspan15, Tspan17, Tspan31, Tspan32, Tspan5, Tspan9, Tspo, Tspoap1, Tspyl1, Tspyl3, Tsr1, Tsr2, Tsr3,
Tssc4, Tssk6, Tstd1, Tstd2, Tstd3, Ttbk2, Ttc14, Ttc17, Ttc19, Ttc21b, Ttc23, Ttc27, Ttc28, Ttc29, Ttc3, Ttc32, Ttc34, Ttc38, Ttc39b, Ttc39c, Ttc39d, Ttc4, Ttc5, Ttc7, Ttc7b,
Ttc8, Ttc9, Ttc9b, Ttc9c, Ttf1, Tti1, Tti2, Ttk, Ttl, Ttll1, Ttll10, Ttll12, Ttll3, Ttll4, Ttll5, Ttll6, Ttll7, Ttpa, Ttyh1, Ttyh2, Ttyh3, Tub, Tuba1b, Tuba1c, Tuba4a,
Tuba8, Tubb2a, Tubb2b, Tubb3, Tubb4b, Tubb5, Tubd1, Tube1, Tubg1, Tubgcp2, Tubgcp3, Tubgcp4, Tubgcp5, Tubgcp6, Tulp2, Tulp3, Tulp4, Tunar, Tusc3, Tut1, Tut4, Tut7, Tvp23a, Tvp23b, Twf1,
Twf2, Twsg1, Txlnb, Txlng, Txn1, Txn2, Txndc12, Txndc15, Txndc16, Txndc17, Txndc2, Txndc5, Txndc9, Txnip, Txnl4a, Txnl4b, Txnrd1, Txnrd2, Tyms, Tyro3, Tyw1, Tyw2, Tyw3, Tyw5, U2af1,
U2af1l4, U2af2, U2surp, Uap1, Uap1l1, Uba1, Uba2, Uba5, Uba52, Ubac1, Ubac2, Ubald1, Ubald2, Ubap1, Ubap2l, Ubb, Ubc, Ube2b, Ube2c, Ube2d1, Ube2d2a, Ube2d3, Ube2e1, Ube2e2, Ube2e3,
Ube2f, Ube2g1, Ube2g2, Ube2h, Ube2i, Ube2j1, Ube2j2, Ube2k, Ube2l6, Ube2m, Ube2n, Ube2q1, Ube2q2, Ube2ql1, Ube2s, Ube2t, Ube2v1, Ube2v2, Ube2w, Ube2z, Ube3a, Ube3b, Ube3c, Ube3d, Ube4a,
Ube4b, Ubfd1, Ubiad1, Ubl3, Ubl5, Ubl7, Ublcp1, Ubox5, Ubp1, Ubqln1, Ubqln2, Ubqln4, Ubr1, Ubr2, Ubr4, Ubtd1, Ubtd2, Ubxn1, Ubxn10, Ubxn11, Ubxn2a, Ubxn2b, Ubxn6, Ubxn7, Ubxn8,
Uchl1, Uchl3, Uchl5, Uck1, Uck2, Ucn2, Ucp1, Ucp2, Uevld, Ufl1, Ufsp2, Ugcg, Uggt1, Uggt2, Ugp2, Ugt1a1, Ugt3a1, Ugt8a, Uhmk1, Uhrf1, Uhrf2, Uimc1, Ulbp1, Ulk2, Ulk4,
Umad1, Unc13a, Unc13b, Unc13c, Unc13d, Unc45a, Unc50, Unc5a, Unc5b, Unc5c, Unc5d, Unc80, Unc93b1, Uncx, Unkl, Upf1, Upf2, Upf3a, Upf3b, Upk1b, Upk2, Upp1, Upp2, Uqcc2, Uqcc3,
Uqcc4, Uqcc5, Uqcc6, Uqcr10, Uqcr11, Uqcrb, Uqcrc1, Uqcrfs1, Uqcrh, Uqcrq, Urb1, Urb2, Urgcp, Uri1, Urm1, Uros, Usb1, Use1, Usf1, Usf2, Ush1g, Uso1, Usp1, Usp10, Usp12,
Usp13, Usp14, Usp15, Usp16, Usp17lb, Usp18, Usp19, Usp2, Usp20, Usp21, Usp22, Usp25, Usp28, Usp29, Usp3, Usp30, Usp31, Usp32, Usp33, Usp35, Usp36, Usp37, Usp40, Usp42, Usp43,
Usp45, Usp46, Usp47, Usp48, Usp49, Usp5, Usp53, Usp6nl, Usp8, Usp9x, Uspl1, Ust, Utf1, Utp14a, Utp14b, Utp15, Utp18, Utp23, Utp25, Utp3, Utp4, Uty, Uvrag, Uvssa, Uxs1,
Uxt, Vamp1, Vamp4, Vamp8, Vangl1, Vangl2, Vapa, Vapb, Vars1, Vars2, Vasp, Vav3, Vcan, Vcf1, Vcpip1, Vcpkmt, Vdac1, Vdac2, Vdac3, Vegfa, Vegfc, Veph1, Vezt, Vgf, Vgll3,
Vgll4, Vhl, Vill, Vim, Vip, Vipr1, Vipr2, Virma, Vkorc1, Vkorc1l1, Vldlr, Vma12, Vmn1r209, Vmn1r215, Vmn1r33, Vmn1r4, Vmp1, Vpreb1a, Vps11, Vps13a, Vps13b, Vps13c, Vps13d, Vps18, Vps25,
Vps26a, Vps26b, Vps28, Vps29, Vps33a, Vps35l, Vps36, Vps37a, Vps37b, Vps37c, Vps37d, Vps39, Vps45, Vps4a, Vps4b, Vps51, Vps52, Vps54, Vps72, Vps8, Vps9d1, Vrk1, Vrk2, Vsig10, Vsir,
Vstm2a, Vstm5, Vta1, Vti1a, Vwa2, Vwa3b, Vwa5b1, Vwa8, Vwf, Wac, Wapl, Wars1, Was, Wasf1, Washc1, Washc2, Washc4, Washc5, Wasl, Wbp11, Wbp2, Wbp4, Wdfy1, Wdfy2, Wdfy3,
Wdhd1, Wdpcp, Wdr1, Wdr11, Wdr12, Wdr18, Wdr20, Wdr24, Wdr25, Wdr31, Wdr33, Wdr36, Wdr37, Wdr38, Wdr4, Wdr41, Wdr43, Wdr44, Wdr45b, Wdr47, Wdr48, Wdr5, Wdr53, Wdr54, Wdr5b,
Wdr6, Wdr62, Wdr64, Wdr70, Wdr73, Wdr74, Wdr75, Wdr76, Wdr77, Wdr81, Wdr82, Wdr83, Wdr83os, Wdr90, Wdr91, Wdsub1, Wdtc1, Wee1, Wee2, Wfdc10, Wfdc2, Wfdc3, Wfikkn1, Wfikkn2, Wfs1,
Whr1, Whrn, Wif1, Wipf1, Wipf2, Wipi1, Wipi2, Wiz, Wls, Wnk1, Wnk2, Wnk4, Wnt10a, Wnt11, Wnt2b, Wnt4, Wnt5b, Wnt7b, Wnt9a, Wnt9b, Wrap53, Wrn, Wsb2, Wscd1, Wscd2,
Wtap, Wtip, Wwc1, Wwc2, Wwox, Wwp1, Wwtr1, Xbp1, Xkr5, Xkr8, Xndc1, Xntrpc, Xpa, Xpnpep1, Xpnpep3, Xpo1, Xpo4, Xpo5, Xpo6, Xpot, Xrcc1, Xrcc2, Xrcc4, Xrcc5, Xrcc6,
Xrn1, Xrn2, Xrra1, Xtbd1, Xxylt1, Xylt2, Yaf2, Yap1, Yars1, Yars2, Ybx1, Ybx2, Ybx3, Ydjc, Yeats2, Yes1, Yif1a, Yif1b, Yipf1, Yipf2, Yipf4, Yipf5, Yipf6, Yjefn3, Yju2,
Yju2b, Ykt6, Ylpm1, Yme1l1, Ypel1, Ypel3, Ypel5, Ythdc1, Ythdf1, Ythdf2, Ythdf3, Ywhab, Ywhae, Ywhag, Ywhah, Ywhaq, Ywhaz, Yy1, Yy2, Zap70, Zar1, Zbed6, Zbtb1, Zbtb10, Zbtb11,
Zbtb12, Zbtb14, Zbtb16, Zbtb17, Zbtb18, Zbtb20, Zbtb21, Zbtb24, Zbtb25, Zbtb26, Zbtb33, Zbtb34, Zbtb35, Zbtb37, Zbtb38, Zbtb39, Zbtb4, Zbtb40, Zbtb41, Zbtb43, Zbtb44, Zbtb45, Zbtb46, Zbtb5, Zbtb6,
Zbtb7a, Zbtb7b, Zbtb7c, Zbtb8b, Zbtb8os, Zbtb9, Zc3h10, Zc3h11a, Zc3h12a, Zc3h12b, Zc3h12c, Zc3h12d, Zc3h13, Zc3h14, Zc3h15, Zc3h18, Zc3h3, Zc3h4, Zc3h6, Zc3h7a, Zc3h7b, Zc3hav1, Zc3hav1l, Zc3hc1, Zcchc10,
Zcchc14, Zcchc2, Zcchc4, Zcchc8, Zcchc9, Zcrb1, Zcwpw1, Zdhhc13, Zdhhc14, Zdhhc15, Zdhhc16, Zdhhc17, Zdhhc18, Zdhhc19, Zdhhc2, Zdhhc20, Zdhhc21, Zdhhc23, Zdhhc24, Zdhhc3, Zdhhc4, Zdhhc5, Zdhhc6, Zdhhc8, Zdhhc9,
Zeb2, Zer1, Zfand2a, Zfand2b, Zfand3, Zfand4, Zfand5, Zfas1, Zfat, Zfc3h1, Zfhx2, Zfhx3, Zfp1, Zfp1000, Zfp1004, Zfp1005, Zfp101, Zfp105, Zfp106, Zfp108, Zfp11, Zfp110, Zfp111, Zfp113, Zfp114,
Zfp119b, Zfp12, Zfp13, Zfp142, Zfp143, Zfp146, Zfp148, Zfp160, Zfp184, Zfp185, Zfp189, Zfp207, Zfp212, Zfp217, Zfp229, Zfp236, Zfp239, Zfp24, Zfp260, Zfp263, Zfp266, Zfp267, Zfp27, Zfp276, Zfp277,
Zfp280b, Zfp280d, Zfp282, Zfp286, Zfp287, Zfp292, Zfp30, Zfp316, Zfp318, Zfp319, Zfp322a, Zfp326, Zfp329, Zfp335, Zfp345, Zfp346, Zfp36, Zfp365, Zfp367, Zfp369, Zfp36l1, Zfp36l2, Zfp37, Zfp382, Zfp383,
Zfp385a, Zfp385b, Zfp385c, Zfp395, Zfp398, Zfp408, Zfp418, Zfp438, Zfp442, Zfp444, Zfp449, Zfp451, Zfp456, Zfp458, Zfp462, Zfp467, Zfp473, Zfp493, Zfp503, Zfp507, Zfp511, Zfp512, Zfp512b, Zfp513, Zfp516,
Zfp518a, Zfp518b, Zfp521, Zfp523, Zfp532, Zfp536, Zfp551, Zfp553, Zfp558, Zfp560, Zfp563, Zfp566, Zfp568, Zfp57, Zfp574, Zfp579, Zfp58, Zfp583, Zfp592, Zfp593, Zfp593os, Zfp597, Zfp598, Zfp599, Zfp60,
Zfp605, Zfp606, Zfp607b, Zfp608, Zfp609, Zfp61, Zfp617, Zfp62, Zfp622, Zfp623, Zfp629, Zfp637, Zfp638, Zfp639, Zfp64, Zfp644, Zfp646, Zfp65, Zfp652, Zfp653, Zfp655, Zfp658, Zfp661, Zfp664, Zfp668,
Zfp672, Zfp68, Zfp683, Zfp687, Zfp69, Zfp692, Zfp696, Zfp7, Zfp703, Zfp704, Zfp706, Zfp707, Zfp708, Zfp710, Zfp719, Zfp738, Zfp740, Zfp746, Zfp747, Zfp748, Zfp750, Zfp764, Zfp764l1, Zfp768, Zfp770,
Zfp771, Zfp777, Zfp786, Zfp787, Zfp788, Zfp790, Zfp804b, Zfp808, Zfp809, Zfp810, Zfp82, Zfp820, Zfp821, Zfp825, Zfp827, Zfp830, Zfp84, Zfp846, Zfp850, Zfp865, Zfp866, Zfp868, Zfp871, Zfp872, Zfp874b,
Zfp882, Zfp90, Zfp93, Zfp930, Zfp936, Zfp94, Zfp940, Zfp942, Zfp947, Zfp948, Zfp949, Zfp950, Zfp951, Zfp953, Zfp958, Zfp959, Zfp961, Zfp963, Zfp972, Zfp974, Zfp975, Zfp977, Zfp982, Zfp984, Zfp985,
Zfp988, Zfp991, Zfp994, Zfp995, Zfp998, Zfp999, Zfpl1, Zfpm1, Zfr2, Zfx, Zfyve1, Zfyve16, Zfyve26, Zfyve27, Zfyve28, Zfyve9, Zgpat, Zgrf1, Zhx1, Zhx2, Zhx3, Zic3, Zic4, Zic5, Zim1,
Zkscan1, Zkscan14, Zkscan17, Zkscan2, Zkscan3, Zkscan5, Zkscan8, Zmat2, Zmat3, Zmat4, Zmat5, Zmiz1, Zmiz2, Zmpste24, Zmym1, Zmym2, Zmym4, Zmym5, Zmym6, Zmynd11, Zmynd12, Zmynd15, Zmynd19, Zmynd8, Znfx1,
Zng1, Znhit1, Znhit2, Znhit6, Znrf1, Znrf2, Zp2, Zp3, Zpbp2, Zpr1, Zranb1, Zranb2, Zrsr2, Zrsr2-ps1, Zscan2, Zscan22, Zscan25, Zscan29, Zscan30, Zscan5b, Zswim1, Zswim3, Zswim5, Zswim6, Zswim7,
Zswim9, Zup1, Zwint, Zxdc, Zyg11a, Zyx, Zzef1, Zzz3
